Set: PMC5752532-oncotarget-08-109436-s004.xlsx-Cancer Vs Normal-up-Protein Processing In Endoplasmic Reticulum
Species: Homo sapiens
Database: Enrichr library Rummagene signatures
Study: PMC5752532
Set type: gene sets mined from supplementary tables of open-access papers
Resource: https://rummagene.com/

Labelled up (21):
SEL1L, PDIA6, PDIA4, SEC24A, EIF2AK1, ERO1B, MOGS, NPLOC4, SEC23B, RPN1, SSR3, DNAJA1, DNAJC10, UFD1, VCP, EIF2AK2, DNAJC1, UBQLN2, UBE2D1, MAP3K5, EIF2S1
